Organism: Aspergillus nidulans FGSC A4
Source: Gene Ontology annotations
Aspect: biological process
Evidence codes: IBA biological aspect of ancestor

Genes annotated directly (1):
- ANIA_02056 (CCDC47 family protein): involved in, IBA

GO term: multi-pass transmembrane protein insertion into ER membrane
A process of protein insertion of multi-pass membrane proteins into the endoplasmic reticulum (ER) membrane. Insertion of multi-pass membrane proteins is mediated by the multi-pass translocon complex and takes place following membrane insertion of the first few transmembrane segments of proteins by the SEC61 complex to promote insertion of subsequent transmembrane regions.
Identifier: GO:0160063
Parent terms: is a protein insertion into ER membrane
